BMP2 (Homo sapiens): relations recorded in MSigDB transcription factor motif sets

BMP2 has its expression controlled by BACH1; BACH2; E2F1; ETS2; FOXF2; FOXO1; HIF1A; JUN; MAZ; MYC; NKX2-1; SP1; SP3; STAT6.